Organism: Aspergillus nidulans FGSC A4
Source: Gene Ontology annotations
Aspect: biological process
Evidence codes: IEA electronic annotation

Genes annotated directly (1):
- ANIA_10215 (uncharacterized protein): involved in, IEA

Further genes annotated to more specific terms (14):
- AN0122
- ANIA_02281 (protein pexC)
- ANIA_03375 (DnaJ domain protein)
- ANIA_04056 (protein pexB)
- ANIA_06258 (peroxisomal membrane protein PEX14)
- pex1 (AAA family ATPase peroxin 1)
- pex10 (ubiquitin-protein ligase peroxin 10)
- pex12 (ubiquitin-protein ligase peroxin 12)
- pex13 (peroxin PEX13)
- pex14 (putative peroxisomal membrane anchor protein (Pex14))
- pex19 (putative peroxisomal membrane protein receptor Pex19)
- pex20 (protein pex20)
- pex6 (AAA family ATPase peroxin 6)
- pex7 (protein pexG)

GO term: establishment of protein localization to peroxisome
The directed movement of a protein to a specific location in a peroxisome.
Identifier: GO:0072663
Synonyms: establishment of protein localisation to peroxisome
Parent terms: is a establishment of protein localization to organelle
Child terms with annotated genes: protein targeting to peroxisome (4); protein import into peroxisome matrix (13); protein import into peroxisome membrane (2)
